Disease: Global developmental delay-neuro-ophthalmological abnormalities-seizures-intellectual disability syndrome
Species: Homo sapiens
Database: Orphanet rare diseases and associated genes
Description: A rare genetic neurological disorder characterized by infantile to childhood onset of global developmental delay, hypotonia, seizures, growth delay, and intellectual disability. Additional variable features include strabismus, cortical visual impairment, nystagmus, movement disorder (such as dystonia, ataxia, or chorea), or mild dysmorphic features, among others.
Identifier: ORPHA:488613
Parent terms: is a Monogenic disease with epilepsy; is a Rare syndromic intellectual disability without multiple congenital anomalies/dysmorphic syndrome; is a Rare genetic ophthalmic disorder with cortical involvement; is a Rare ophthalmic disorder with cortical involvement

Associated genes (1):
- GNB1 (G protein subunit beta 1): disease-causing germline mutation(s), PMID:27108799 PMID:28087732 PMID:27668284
